Organism: Mus musculus
Source: Gene Ontology annotations
Aspect: biological process
Evidence codes: IMP mutant phenotype

Genes annotated directly (1):
- Ccr6 (C-C motif chemokine receptor 6): involved in, IMP PMID:24638065

GO term: DN2 thymocyte differentiation
The process in which a relatively unspecialized cell acquires the specialized features of a DN2 thymocyte. A DN2 thymocyte is a CD4-,CD8- thymocyte that is also CD44+,CD25-.
Identifier: GO:1904155
Parent terms: is a T cell differentiation in thymus
